# nucleotide transport

Organism: Canis lupus familiaris
Source: Gene Ontology annotations
Aspect: biological process
Evidence codes: IEA electronic annotation

The directed movement of a nucleotide, any compound consisting of a nucleoside that is esterified with (ortho)phosphate, into, out of or within a cell.

Genes annotated directly: involved in, IEA (4):
- EPG5 (ectopic P-granules 5 autophagy tethering factor)
- SLC25A32 (solute carrier family 25 member 32)
- SLC25A33 (solute carrier family 25 member 33)
- SLC25A36 (solute carrier family 25 member 36)

Further genes annotated to more specific terms (31):
CALHM4 ABCC11 SLC25A47 SHOC2 SLC25A53 SLC25A17 SLC46A2 SLC25A31 SLC25A42 CALHM1 SLC35B3 SLC35B2 CALHM3 ABCC1 LRRC8A SLC25A51 CALHM5 A0A8I3Q5C3 SLC25A23 SLC25A5 SLC17A9 LRRC8E ABCC5 PANX1 CALHM6
SLC25A41 SLC35B1 SLC25A4 SLC25A6 LOC490131 ABCC6

Identifier: GO:0006862
Parent terms: is a organophosphate ester transport; is a nucleobase-containing compound transport
Child terms with annotated genes: pyrimidine nucleotide transport (2); purine nucleotide transport (30); FAD transport (2); cyclic nucleotide transport (6); nucleotide transmembrane transport (22)
